abnormal circulating androgen level
Mus musculus, Mouse Genome Informatics, Mammalian Phenotype annotations of single-gene genotypes

anomaly in the blood concentration of any of the steroid hormones that control development and maintenance of masculine characteristics

Identifier: MP:0009819
Synonyms: abnormal circulating androgenic hormone level
Parent terms: is a abnormal circulating hormone level
Child terms with annotated genes: abnormal circulating dihydrotestosterone level (4); abnormal circulating testosterone level (74)

Genes whose perturbation gives this phenotype (1):
- Hsd17b3 (hydroxysteroid (17-beta) dehydrogenase 3): Hsd17b3<tm1.2Mpo>/Hsd17b3<tm1.2Mpo> PMID:32190925

Further genes annotated to more specific terms (73):
- Acsbg1 (acyl-CoA synthetase bubblegum family member 1)
- Adra1b (adrenergic receptor, alpha 1b)
- Akt2 (Akt serine/threonine kinase 2)
- Alk (anaplastic lymphoma kinase)
- Ar (androgen receptor)
- Avpr1b (arginine vasopressin receptor 1B)
- Bmi1 (Bmi1 proto-oncogene, polycomb ring finger)
- Brdt (bromodomain, testis-specific)
- Cdkn1b (cyclin dependent kinase inhibitor 1B)
- Cdkn2c (cyclin dependent kinase inhibitor 2C)
- Cga (glycoprotein hormones, alpha subunit)
- Chst8 (carbohydrate sulfotransferase 8)
- Csf1 (colony stimulating factor 1 (macrophage))
- Csnk1g2 (casein kinase 1, gamma 2)
- Cux1 (cut-like homeobox 1)
- Cyp17a1 (cytochrome P450, family 17, subfamily a, polypeptide 1)
- Cyp19a1 (cytochrome P450, family 19, subfamily a, polypeptide 1)
- Ddr2 (discoidin domain receptor family, member 2)
- Dhh (desert hedgehog)
- Egr1 (early growth response 1)
- Esr1 (estrogen receptor 1 (alpha))
- Fkbp4 (FK506 binding protein 4)
- Fshr (follicle stimulating hormone receptor)
- Gata4 (GATA binding protein 4)
- Ggt1 (gamma-glutamyltransferase 1)
- Ghr (growth hormone receptor)
- Gnrhr (gonadotropin releasing hormone receptor)
- Gprc6a (G protein-coupled receptor, family C, group 6, member A)
- Guf1 (GUF1 homolog, GTPase)
- Hmgn3 (high mobility group nucleosomal binding domain 3)
- Ifitm1 (interferon induced transmembrane protein 1)
- Irs2 (insulin receptor substrate 2)
- Kdm5c (lysine demethylase 5C)
- Kiss1 (KiSS-1 metastasis-suppressor)
- Kiss1r (KISS1 receptor)
- Lep (leptin)
- Lgals3 (lectin, galactose binding, soluble 3)
- Lhb (luteinizing hormone beta)
- Lhcgr (luteinizing hormone/choriogonadotropin receptor)
- Lhx9 (LIM homeobox protein 9)
- Lin28a (lin-28 homolog A)
- Lrp2 (low density lipoprotein receptor-related protein 2)
- Magel2 (MAGE family member L2)
- Ncoa1 (nuclear receptor coactivator 1)
- Ndufa13 (NADH:ubiquinone oxidoreductase subunit A13)
- Nhlh2 (nescient helix loop helix 2)
- Npepps (aminopeptidase puromycin sensitive)
- Npr1 (natriuretic peptide receptor 1)
- Nr0b2 (nuclear receptor subfamily 0, group B, member 2)
- Nr1h3 (nuclear receptor subfamily 1, group H, member 3)
- Nr3c1 (nuclear receptor subfamily 3, group C, member 1)
- Nr5a2 (nuclear receptor subfamily 5, group A, member 2)
- Otx1 (orthodenticle homeobox 1)
- Pepd (peptidase D)
- Plekha1 (pleckstrin homology domain containing A1)
- Por (cytochrome p450 oxidoreductase)
- Prl3c1 (prolactin family 3, subfamily c, member 1)
- Prokr2 (prokineticin receptor 2)
- Psap (prosaposin)
- Pyy (peptide YY)
- repro19
- Safb (scaffold attachment factor B)
- Sgpl1 (sphingosine phosphate lyase 1)
- Srgap3 (SLIT-ROBO Rho GTPase activating protein 3)
- Sry (sex determining region of Chr Y)
- Tent5d (terminal nucleotidyltransferase 5D)
- Timp1 (tissue inhibitor of metalloproteinase 1)
- Tsc22d3 (TSC22 domain family, member 3)
- Usp26 (ubiquitin specific peptidase 26)
- Vip (vasoactive intestinal polypeptide)
- ww1
- Wwox (WW domain-containing oxidoreductase)
- Zbtb16 (zinc finger and BTB domain containing 16)
